Regulation of Autophagy of Mitochondrion (GO:1903146)
Homo sapiens, Enrichr library GO Biological Process 2026

Set type: genes annotated to a Gene Ontology biological process
Resource: http://www.geneontology.org/

Genes (23):
ATP13A2, CAMKK2, CSNK2A2, CUL1, DNM1L, FBXL4, FBXO7, FBXW7, FKBP8, FZD5, GSK3A, HAX1, HDAC6, HTRA2, PARK7, PARL, PINK1, RBX1, SKP1, SREBF1, SREBF2, USP36, VDAC1
